# Cpaaaa

Organism: Caenorhabditis elegans
Source: WormBase anatomy annotations

embryonic cell

Genes expressed here (7):
- elt-3 (Transcription factor elt-3): WBPaper00003515 | enriched, WBPaper00061340
- ten-1 (EGF-like domain-containing protein;Teneurin-1;Tox-GHH domain-containing protein): WBPaper00041503
- nhr-2 (Nuclear hormone receptor family member nhr-2): WBPaper00002779
- pal-1 (Homeobox protein pal-1): WBPaper00004499
- hcp-3 (Histone H3-like centromeric protein hcp-3): uncertain, WBPaper00005281
- lin-14 (Protein lin-14): WBPaper00001137; WBPaper00001468
- tbx-8 (T-box transcription factor tbx-8): WBPaper00040986 | enriched, WBPaper00061340

Genes expressed here: WBPaper00040986 (6):
lin-39, swsn-7, ceh-21, R144.3, rbm-26, myrf-2

Genes expressed here: enriched, WBPaper00061340 (298):
aagr-4, aass-1, acbp-3, acn-1, aco-1, acox-1.1, acs-5, acsd-1, ahcy-1, aldo-2, alh-10, alh-9, amdh-1, argn-1, B0205.4, B0365.9, B0393.5, B0410.3, best-3, bus-18, C05C8.7, C06C3.4, C06E7.88, C15A11.7, C17C3.1,
C24B5.4, C26B9.3, C26F1.1, C27D8.2, C27D8.3, C29E4.15, C31C9.7, C31H2.4, C35E7.10, C39D10.8, C44C1.1, C44E12.1, C47E12.13, C48E7.1, C49F5.13, C51E3.6, cal-5, cat-4, cbl-1, ceeh-1, cest-24, chpf-2, cht-1, chw-1, cima-1,
cki-2, clec-1, clec-196, col-121, col-176, col-43, col-76, cpg-20, cpg-24, cpg-8, cpin-1, cutl-2, cyn-6, cyp-13A10, cyp-13B1, cyp-13B2, cyp-29A4, cyp-34A1, cysl-2, D1005.2, D1014.2, D2023.1, dbd-2, dcar-1, dct-6,
ddx-19, dhp-1, dhs-21, dhs-27, dhs-28, dhs-4, dhs-8, dmsr-13, dpy-10, dpy-11, dpy-14, dpy-17, dpy-2, dpy-3, dpy-7, dsl-3, dsl-6, E04F6.6, F11A5.9, F11E6.4, F11E6.9, F15B9.8, F16B4.4, F31C3.6, F32H2.6,
F32H5.3, F37A4.4, F37C4.4, F41C3.2, F41E6.5, F41E7.2, F45D3.3, F45D3.4, F45E1.4, F45E10.2, F46F11.7, F46G11.6, F48F7.3, F53B3.5, F55C9.3, F55C9.5, F57B9.1, F58H10.1, F59C6.16, F59D6.1, fah-1, far-3, far-5, fasn-1, fbn-1,
fbxa-42, fbxa-46, fkb-3, frpr-7, gly-6, gmap-1, gpdh-1, gpdh-2, grsp-3, gst-19, gst-20, gst-42, gtnt-2, gtnt-51, H40L08.2, H41C03.1, haao-1, hch-1, hecw-1, hgo-1, hpd-1, hxk-1, idh-1, ifa-3, igdb-3,
ins-34, K01A2.5, K02E10.4, K09G1.1, K10D3.6, kynu-1, lact-5, lam-3, let-4, let-653, lfe-2, lips-10, lrp-1, mab-21, maoc-1, mca-1, mfsc-1, mlt-11, mlt-2, mlt-3, mlt-8, mtre-1, nab-1, nac-1, nac-2,
nekl-2, nhr-14, nhr-147, nhr-178, nhr-208, nhr-43, nhr-57, nhr-62, nhr-97, nhx-1, nhx-3, nit-1, nlp-29, nlp-31, nlp-33, nnt-1, noah-1, noah-2, nsph-1.2, odc-1, pah-1, pcbd-1, pdi-2, pgph-2, pgph-3,
phdh-1, pmp-2, pmt-1, pmt-2, prx-5, ptr-1, ptr-23, ptr-25, pyk-2, qdpr-1, R01H10.4, R05D3.9, R08E5.1, R11F4.1, R148.5, ras-2, rhr-2, rhy-1, rips-1, rmd-2, rml-3, rml-4, rml-5, sams-1, slc-25A29,
sma-1, spe-27, sqrd-1, sqt-3, srb-19, sre-16, sri-40, srlf-1, srm-1, sru-20, swm-1, sym-1, T01D1.8, T04F3.1, T09A5.4, T14B4.5, T19B10.5, T19C4.1, T22B7.3, T24C12.3, T25B9.1, T27D12.6, T28C6.8, taap-1, tag-10,
tatn-1, tdo-2, ttc-36, ttr-18, ttr-2, ttr-20, ttr-3, txdc-12.1, txdc-12.2, txt-5, ugt-58, ugt-60, ugt-61, upp-1, vab-19, VC5.2, ven-1, W10C8.5, wrt-10, Y102A11A.5, Y105C5B.9, Y110A2AL.4, Y15E3A.4, Y22D7AL.9, Y23H5B.8,
Y37A1A.2, Y37E3.30, Y38H8A.1, Y41D4B.6, Y45F10B.59, Y47G6A.21, Y54E10A.17, Y54E5A.8, Y55B1BL.1, Y57G11C.31, Y58A7A.2, Y62E10A.19, Y71F9B.9, Y77E11A.23, Y9C9A.5, ZC449.2, ZK1307.1, ZK185.3, ZK380.5, ZK402.3, ZK550.6, ZK632.4, ZK669.2

Identifier: WBbt:0006151
Parent terms: is a embryonic cell
